Organism: Homo sapiens
Source: Harmonizome dataset COMPARTMENTS Text-mining Protein Localization Evidence Scores
Set type: cellular component
Association: protein-cellular component associations from automated text-mining of biomedical literature
Measurement: association by text-mining

Genes (22):
- SAMM50 (SAMM50 sorting and assembly machinery component)
- SLC25A1 (solute carrier family 25 member 1)
- CTPS1 (CTP synthase 1)
- HSP90AA1 (heat shock protein 90 alpha family class A member 1)
- ARL2 (ARF like GTPase 2)
- GZMK (granzyme K)
- A4GALT (alpha 1,4-galactosyltransferase (P1PK blood group))
- NMT1 (N-myristoyltransferase 1)
- HAO1 (hydroxyacid oxidase 1)
- HAO2 (hydroxyacid oxidase 2)
- CHCHD4 (coiled-coil-helix-coiled-coil-helix domain containing 4)
- HSPA4 (heat shock protein family A (Hsp70) member 4)
- RIPK4 (receptor interacting serine/threonine kinase 4)
- COX4I1 (cytochrome c oxidase subunit 4I1)
- GFER (growth factor, augmenter of liver regeneration)
- TYRO3 (TYRO3 protein tyrosine kinase)
- PFN4 (profilin family member 4)
- PFN2 (profilin 2)
- ERVW-1 (endogenous retrovirus group W member 1, envelope)
- PFN1 (profilin 1)
- P4HB (prolyl 4-hydroxylase subunit beta)
- DHFR (dihydrofolate reductase)

Gene set: chloroplast outer membrane
The outer, i.e. cytoplasm-facing, lipid bilayer of the chloroplast envelope. (Gene Ontology, GO_0009707)
